# proximal convoluted tubule development (GO:0072019)

Organism: Danio rerio
Source: FishEnrichr library GO Biological Process GeneRIF
Set type: genes linked to the term through PubMed papers that mention both

Genes (10):
abcc6a, cd164, irx1b, mecom, mnx2b, notch1a, osr1, p2rx7, sim1a, wt1a
